Organism: Gallus gallus
Source: Gene Ontology annotations
Aspect: biological process
Evidence codes: IBA biological aspect of ancestor; IEA electronic annotation; ISS sequence or structural similarity

Genes annotated directly (6):
- CLDN16 (claudin 16): involved in, IEA
- CLDN19 (claudin 19): involved in, IEA
- CLDN9 (claudin 9): involved in, IBA
- KCNQ1 (potassium voltage-gated channel subfamily Q member 1): involved in, IEA
- PTH (parathyroid hormone): involved in, IBA; IEA
- SLC9A3R1 (SLC9A3 regulator 1): involved in, IEA; ISS

Further genes annotated to more specific terms (12):
LOC112530906, GSN, SLC12A3, HNF1A, STK39, SLC5A1, AMN, EDNRB, WNK4, SLC6A18, HAS2, KLHL3

GO term: renal absorption
A renal system process in which water, ions, glucose and proteins are taken up from the collecting ducts, glomerulus and proximal and distal loops of the nephron. In non-mammalian species, absorption may occur in related structures (e.g. protein absorption is observed in nephrocytes in Drosophila, see PMID:23264686).
Identifier: GO:0070293
Synonyms: nephron absorption; renal reabsorption
Parent terms: is a renal system process
Child terms with annotated genes: renal D-glucose absorption (3); renal sodium ion absorption (6); renal water absorption (1); renal protein absorption (2); renal phosphate ion absorption (1); renal amino acid absorption (1)
